Organism: Caenorhabditis elegans
Source: Gene Ontology annotations
Aspect: molecular function
Evidence codes: IEA electronic annotation

Genes annotated directly: enables, IEA (4):
fnta-1, fntb-1, ggtb-1, M57.2

GO term: protein prenyltransferase activity
Catalysis of the covalent addition of an isoprenoid group such as a farnesyl or geranylgeranyl group via thioether linkages to a cysteine residue in a protein.
Identifier: GO:0008318
Parent terms: is a prenyltransferase activity; is a catalytic activity, acting on a protein
Child terms with annotated genes: protein farnesyltransferase activity (2); protein geranylgeranyltransferase activity (3)
